# DNA damage response detection of DNA damage

Organism: Homo sapiens
Source: miEAA, miRPathDB GO Biological process mature

microRNAs (10):
- hsa-miR-193b-3p
- hsa-miR-301a-3p
- hsa-miR-196b-5p
- hsa-miR-454-3p
- hsa-miR-3666
- hsa-miR-615-3p
- hsa-miR-301b-3p
- hsa-miR-130b-3p
- hsa-miR-4295
- hsa-miR-130a-3p
